multi-multicellular organism process
Mus musculus, Gene Ontology annotations

A multicellular organism process which involves another multicellular organism of the same or different species.

Identifier: GO:0044706
Parent terms: is a multicellular organismal process
Child terms with annotated genes: insemination (13); penetration of zona pellucida (18); female pregnancy (208); parturition (16); regulation of brood size (3)
Aspect: biological process
Evidence codes: IEA electronic annotation

Genes annotated directly (1):
- Serpine2 (serine (or cysteine) peptidase inhibitor, clade E, member 2): involved in, IEA

Further genes annotated to more specific terms (248):
A1cf, Abcg2, Ace2, Acod1, Acr, Acsl4, Acvr2a, Acvr2b, Adcy7, Adipor2, Adra2a, Adra2b, Adra2c, Agrp, Akr1c18, Akt1, Angpt2, Aplf, Ar, Arid1a, Ash1l, Atr, Avpr1a, B4galt1, Bmal1,
Bmpr2, Bsg, Cad, Calca, Capn2, Cbs, Ccl2, Cdh1, Cfc1, Cited2, Cldn4, Comt, Corin, Crh, Crhbp, Csmd1, Cst3, Ctsb, Ctsl, Cuzd1, Cyp1a1, Dazap1, Dcaf13, Ddo, Ddr1,
Dedd, Dkkl1, Edn1, Emp2, Endou, Epn1, Epo, Epor, Errfi1, Esr1, Exoc1, Fam170a, Fbln1, Fkbp4, Fos, Fosb, Fut7, Gab3, Garin2, Garin3, Garin4, Garin5a, Garin5b, Ggn, Gh,
Ghrl, Ghsr, Gm773, Gnrh1, Grn, H2-Q2, H2-Q7, Havcr2, Hexb, Hmx3, Hpgd, Hsd11b2, Hsf1, Hspe1-rs1, Hyal3, Hyal5, Igfbp2, Igfbp5, Ihh, Il11ra1, Il11ra2, Ints1, Itga2, Itga5, Itgb3,
Itgb4, Junb, Kalrn, Kiss1, Klf9, Klk14, Kpna6, Lamb1, Ldoc1, Lep, Lgals9, Lif, Maged2, Mapk1, Mapk3, Med1, Men1, Mir143, Mir20a, Mir21a, Mir26a-1, Mir26a-2, Mirlet7a-1, Mirlet7a-2, Mirlet7b,
Mirlet7c-1, Mirlet7c-2, Mirlet7d, Mmp2, Mmp9, Mst1, Mstn, Mtor, Mug1, Ndp, Ndrg3, Nlrp5, Nodal, Npff, Nppa, Nr2f2, Nrk, Ooep, Oprm1, Oxt, Oxtr, P2rx1, Parp1, Parp2, Pcsk5,
Pgr, Pithd1, Pla2g4a, Pnoc, Polr1b, Ppard, Ppp3cc, Ppp3r2, Prdm1, Prdm14, Prdx3, Prl, Prl2a1, Prl2b1, Prl2c1, Prl2c2, Prl2c3, Prl2c5, Prl3b1, Prl3c1, Prl3d1, Prl3d2, Prl4a1, Prl5a1, Prl6a1,
Prl7a1, Prl7a2, Prl7b1, Prl7c1, Prl7d1, Prl8a2, Prl8a6, Prl8a8, Prl8a9, Prnp, Prss28, Prss29, Psg17, Ptafr, Ptger1, Ptger2, Ptgfr, Ptgis, Ptgs2, Ptn, Pzp2, Rara, Reck, Rgs2, Rxfp1,
Rxra, Rxrb, Serpina5, Sh3pxd2b, Slc19a1, Slc2a1, Slc38a1, Slc38a2, Slc38a3, Smad2, Smad3, Smcp, Sod1, Sp1, Sp3, Sphk2, Stat5a, Stat5b, Stc1, Stc2, Stox2, Stx2, Sult1e1, Svs3a, T,
Tacr1, Tcf23, Tead4, Tekt3, Tekt4, Tgfb1, Tgfbr1, Tgm4, Thbd, Tle6, Tmed2, Tnp2, Tppp3, Trim28, Ube2a, Ube2q1, Ubtfl1, Ucn, Uprt, Vdr, Vmp1, Wnt4, Zscan4b
